CD4 (Homo sapiens): relations recorded in curated interaction databases

CD4 interacts with ABCB1 (IntAct/BioGRID) [PMID 21988832]; ACTB (IntAct) [PMID 15047060]; ADORA2A (BioGRID) [PMID 17356572]; ADRB2 (BioGRID) [PMID 24561123]; ANXA1 (IntAct/BioGRID) [PMID 15047060]; ANXA2 (IntAct/BioGRID) [PMID 15047060]; ANXA6 (IntAct/BioGRID) [PMID 15047060]; ARV1 (IntAct/BioGRID) [PMID 28514442, 33961781]; ATP5F1A (IntAct/BioGRID) [PMID 15047060]; ATP6V0A1 (IntAct/BioGRID) [PMID 28514442, 33961781]; ATP6V0A2 (IntAct/BioGRID) [PMID 28514442, 33961781]; CCDC85C (IntAct/BioGRID) [PMID 28514442, 33961781]; CCR5 (IntAct/BioGRID/HPRD) [PMID 10816381, 15660419, 30542158]; CD2 (HPRD) [PMID 7539755]; CD28 (HPRD) [PMID 7539755]; CD320 (IntAct/BioGRID) [PMID 28514442, 33961781]; CD38 (HPRD) [PMID 7539755]; CD44 (HPRD) [PMID 7539755]; CD5 (HPRD) [PMID 7539755]; CD53 (HPRD) [PMID 7539755]; CD81 (BioGRID) [PMID 7636191]; CD82 (BioGRID/HPRD) [PMID 7636191]; CTSD (HPRD) [PMID 11581410]; CXCL12 (HPRD) [PMID 10600606]; CXCR4 (IntAct/BioGRID/HPRD) [PMID 10816381, 14592831, 15660419].
CD4 interacts with DDX3X (IntAct/BioGRID) [PMID 15047060]; DDX5 (IntAct/BioGRID) [PMID 15047060]; DHRS2 (IntAct/BioGRID) [PMID 15047060]; DPP4 (HPRD) [PMID 7539755]; EEF1B2 (IntAct/BioGRID) [PMID 15047060]; EIF2B3 (IntAct/BioGRID) [PMID 28514442]; EIF2B4 (IntAct/BioGRID) [PMID 28514442, 33961781]; EIF3B (IntAct/BioGRID) [PMID 15047060]; EIF3C (IntAct/BioGRID) [PMID 15047060]; EIF3D (IntAct/BioGRID) [PMID 15047060]; EIF3E (IntAct) [PMID 15047060]; EIF3I (IntAct/BioGRID) [PMID 15047060]; EIF3K (IntAct) [PMID 15047060]; EIF3M (IntAct) [PMID 15047060]; EIF4A2 (IntAct/BioGRID) [PMID 15047060]; ENO1 (IntAct/BioGRID) [PMID 15047060]; EPS15 (BioGRID) [PMID 16497223]; FARSB (IntAct/BioGRID) [PMID 15047060]; FCGR3A (HPRD) [PMID 11756173]; GAPDH (IntAct/BioGRID) [PMID 15047060]; GNAI2 (IntAct/BioGRID) [PMID 15047060]; H2BC10 (IntAct) [PMID 15047060]; H2BC4 (IntAct) [PMID 15047060]; H2BC6 (IntAct) [PMID 15047060]; H2BC7 (IntAct) [PMID 15047060].
CD4 interacts with H2BC8 (IntAct) [PMID 15047060]; HGS (BioGRID) [PMID 17686993]; HLA-DPA1 (HPRD) [PMID 12899833]; HLA-DQA2 (BIND/HPRD) [PMID 11535811]; HLA-DQB1 (HPRD) [PMID 11535811]; HNRNPA1 (IntAct/BioGRID) [PMID 15047060]; HNRNPA2B1 (IntAct/BioGRID) [PMID 15047060]; HNRNPD (IntAct/BioGRID) [PMID 15047060]; HNRNPH1 (IntAct/BioGRID) [PMID 15047060]; HSP90AA1 (IntAct/BioGRID) [PMID 15047060]; HSP90AB1 (IntAct/BioGRID) [PMID 15047060]; HSPA8 (IntAct/BioGRID) [PMID 15047060]; HSPD1 (IntAct/BioGRID) [PMID 15047060]; IL16 (DIP/BioGRID/HPRD) [PMID 1851800, 7910967]; IL2RA (HPRD) [PMID 7539755]; INPPL1 (IntAct/BioGRID) [PMID 21988832]; KCNAB2 (HPRD) [PMID 12893943]; KIAA0319L (IntAct/BioGRID) [PMID 28514442, 33961781]; KPNB1 (IntAct/BioGRID) [PMID 15047060]; KRT18 (IntAct/BioGRID) [PMID 30021884]; KRT8 (IntAct/BioGRID) [PMID 30021884]; LAMP2 (IntAct) [PMID 32814053]; LAT (HPRD) [PMID 10562325]; LCK (IntAct/BioGRID/HPRD) [PMID 1835265, 8246987, 11854499, 12007789, 12601806, 15047060 and 4 more]; LGALS1 (BioGRID/HPRD) [PMID 10490978].
CD4 interacts with LRPAP1 (BioGRID) [PMID 33961781]; LRPPRC (IntAct/BioGRID) [PMID 15047060]; LYN (IntAct) [PMID 17005671]; MAPK14 (BioGRID) [PMID 20530479]; MARCHF4 (HPRD) [PMID 14722266]; MME (IntAct/BioGRID) [PMID 15047060]; MYL12A (IntAct/BioGRID) [PMID 15047060]; MYL6 (IntAct) [PMID 15047060]; NCL (IntAct/BioGRID) [PMID 15047060]; NPM1 (IntAct/BioGRID) [PMID 15047060]; NR3C1 (IntAct/BioGRID/HPRD) [PMID 16888650]; PCDH1 (BioGRID) [PMID 33961781]; PHB1 (IntAct/BioGRID) [PMID 15047060]; PI4KA (HPRD) [PMID 8246987]; PIK3R1 (HPRD) [PMID 8246987]; PIP (BioGRID/HPRD) [PMID 10820003]; POGZ (IntAct/BioGRID) [PMID 28514442, 33961781]; PTPRC (BioGRID/HPRD) [PMID 1834739]; RACK1 (IntAct) [PMID 15047060]; RAN (IntAct) [PMID 15047060]; RANBP9 (BioGRID) [PMID 14722085]; RARA (BioGRID) [PMID 15047060]; RPL11 (IntAct) [PMID 15047060]; RPL18 (IntAct/BioGRID) [PMID 15047060]; RPL22 (IntAct/BioGRID) [PMID 15047060].
CD4 interacts with RPL7 (IntAct/BioGRID) [PMID 15047060]; RPL7A (IntAct) [PMID 15047060]; RPLP0 (IntAct/BioGRID) [PMID 15047060]; RPLP1 (IntAct/BioGRID) [PMID 15047060]; RPS10 (IntAct/BioGRID) [PMID 15047060]; RPS12 (IntAct/BioGRID) [PMID 15047060]; RPS13 (IntAct) [PMID 15047060]; RPS18 (IntAct) [PMID 15047060]; RPS19 (IntAct/BioGRID) [PMID 15047060]; RPS24 (IntAct) [PMID 15047060]; RPS27A (BioGRID) [PMID 30021884]; RPS3A (IntAct) [PMID 15047060]; RPS4X (IntAct) [PMID 15047060]; RPS7 (IntAct) [PMID 15047060]; RPS8 (IntAct) [PMID 15047060]; RPS9 (IntAct/BioGRID) [PMID 15047060]; RPSA (IntAct/BioGRID) [PMID 15047060]; SAAL1 (IntAct/BioGRID) [PMID 28514442, 33961781]; SELL (HPRD) [PMID 7539755]; SH3GLB1 (IntAct) [PMID 32814053]; SIVA1 (BioGRID) [PMID 17653867]; SPG21 (BioGRID) [PMID 11113139]; SSRP1 (IntAct/BioGRID) [PMID 15047060]; STUB1 (BioGRID) [PMID 20974815]; SYK (BioGRID) [PMID 7539035].
CD4 interacts with SYNCRIP (HPRD) [PMID 11113139]; TFRC (HPRD) [PMID 14705953]; TMEM11 (IntAct/BioGRID) [PMID 28514442]; TNFRSF10A (HPRD) [PMID 7650480]; TNPO1 (IntAct/BioGRID) [PMID 15047060]; TUBA1A (IntAct) [PMID 15047060]; TUBB (IntAct/BioGRID) [PMID 15047060]; UBA52 (IntAct/BioGRID) [PMID 30021884]; UBB (IntAct/BioGRID) [PMID 15047060, 30021884]; UBC (BioGRID) [PMID 30021884]; UBL7 (IntAct/BioGRID) [PMID 21988832]; UNC119 (BioGRID/HPRD) [PMID 14757743]; USP11 (BioGRID) [PMID 36490346]; VAMP3 (IntAct/BioGRID) [PMID 28514442, 33961781]; VCP (BioGRID) [PMID 22090097]; VDAC1 (IntAct/BioGRID) [PMID 15047060]; VDAC2 (IntAct/BioGRID) [PMID 15047060]; VDAC3 (IntAct/BioGRID) [PMID 15047060]; VIM (IntAct/BioGRID) [PMID 15047060]; YBX1 (IntAct) [PMID 15047060]; ZAP70 (BioGRID) [PMID 7539035].